# HP_VITILIGO

Organism: Homo sapiens
Source: MSigDB 2026.2.Hs, Human Phenotype Ontology

Vitiligo

Members (40):
MT-ND5 CBLB PTPN22 SLX4 TRAC PLCG2 FAS ACP5 LRBA HLA-DRB1 MT-CO3 NLRP1 NFKB2 CAT NBN MT-CO1 MT-TS2 MT-TH MT-CO2 AIRE MT-ND1 MT-TW DSTYK MT-ND4 EMC1
CXCR4 FOXD3 KITLG HR IKZF2 RNU6ATAC DCLRE1C POGZ MT-ND6 CTNNBL1 MT-TS1 MT-TL1 MT-TQ PPP2R5C MT-TF

Exact source: HP:0001045
